# TG(18:1(11Z)/24:0/20:3(5Z,8Z,11Z))

Organism: Homo sapiens
Source: Harmonizome dataset HMDB Metabolites of Enzymes
Set type: metabolite
Association: protein-metabolite associations by manual literature curation
Measurement: association by literature curation

Genes (34):
CETP, CD36, APOA4, CPT1A, LIPC, MOGAT3, CPT1B, APOA5, LIPE, MGLL, LPL, PNLIPRP1, CES1, LIPF, P4HB, CEL, PNLIPRP2, PLB1, PNPLA3, APOE, APOA1, PNLIP, MOGAT1, APOC3, PNPLA4,
LIPG, SLC27A1, MOGAT2, CPT2, DGAT1, LIPA, DGAT2, APOB, MTTP

Link: http://www.hmdb.ca/metabolites/HMDB49201
